# plasma membrane respiratory chain complex i

Organism: Homo sapiens
Source: Harmonizome dataset GO Cellular Component Annotations
Set type: cellular component
Association: gene-cellular component associations from curated gene annotations
Measurement: association by literature curation

A subcomplex of the respiratory chain located in the plasma membrane. It contains about 25 different polypeptide subunits, including NADH dehydrogenase (ubiquinone), flavin mononucleotide and several different iron-sulfur clusters containing non-heme iron. The iron undergoes oxidation-reduction between Fe(II) and Fe(III), and catalyzes proton translocation linked to the oxidation of NADH by ubiquinone. Examples of this component are found in bacterial species. (Gene Ontology, GO_0045272)

Genes (1):
NDUFV2

Link: http://amigo.geneontology.org/amigo/term/GO:0045272
